Organism: Homo sapiens
Source: xCell

Signature 1 from BLUEPRINT (22):
- ZCCHC8 (zinc finger CCHC-type containing 8)
- IL2RA (interleukin 2 receptor subunit alpha)
- IKZF4 (IKAROS family zinc finger 4)
- ZFC3H1 (zinc finger C3H1-type containing)
- CCR3 (C-C motif chemokine receptor 3)
- IPCEF1 (interaction protein for cytohesin exchange factors 1)
- ATG2B (autophagy related 2B)
- ZMYM1 (zinc finger MYM-type containing 1)
- ZNF236 (zinc finger protein 236)
- ICOS (inducible T cell costimulator)
- LAX1 (lymphocyte transmembrane adaptor 1)
- TULP4 (TUB like protein 4)
- VPS54 (VPS54 subunit of GARP complex)
- MCM9 (minichromosome maintenance 9 homologous recombination repair factor)
- CXCR6 (C-X-C motif chemokine receptor 6)
- PPM1B (protein phosphatase, Mg2+/Mn2+ dependent 1B)
- BANP (BTG3 associated nuclear protein)
- CTLA4 (cytotoxic T-lymphocyte associated protein 4)
- STAM (signal transducing adaptor molecule)
- UBE4A (ubiquitination factor E4A)
- TTN (titin)
- PLCL1 (phospholipase C like 1 (inactive))

Signature 2 from BLUEPRINT (9):
BANP, CTLA4, ICOS, IKZF4, IL2RA, IPCEF1, PLCL1, STAM, ZNF236

Signature 3 from BLUEPRINT (15):
PPM1B, VPS54, STAM, IKZF4, ICOS, IL2RA, CTLA4, PLCL1, IPCEF1, ATG2B, BANP, TULP4, ZFC3H1, ZNF236, ZCCHC8

Signature 1 from FANTOM (9):
CTLA4, ICOS, ZNF236, PLCL1, IL2RA, BANP, STAM, IKZF4, IPCEF1

Signature 2 from FANTOM (15):
- TULP4 (TUB like protein 4)
- ZNF236 (zinc finger protein 236)
- VPS54 (VPS54 subunit of GARP complex)
- IKZF4 (IKAROS family zinc finger 4)
- ATG2B (autophagy related 2B)
- PLCL1 (phospholipase C like 1 (inactive))
- BANP (BTG3 associated nuclear protein)
- PPM1B (protein phosphatase, Mg2+/Mn2+ dependent 1B)
- IL2RA (interleukin 2 receptor subunit alpha)
- IPCEF1 (interaction protein for cytohesin exchange factors 1)
- CTLA4 (cytotoxic T-lymphocyte associated protein 4)
- ICOS (inducible T cell costimulator)
- ZFC3H1 (zinc finger C3H1-type containing)
- STAM (signal transducing adaptor molecule)
- ZCCHC8 (zinc finger CCHC-type containing 8)

Signature 3 from FANTOM (21):
- CCR4 (C-C motif chemokine receptor 4)
- CCR8 (C-C motif chemokine receptor 8)
- CD28 (CD28 molecule)
- CD5 (CD5 molecule)
- CTLA4 (cytotoxic T-lymphocyte associated protein 4)
- FOXP3 (forkhead box P3)
- GALNT8 (polypeptide N-acetylgalactosaminyltransferase 8)
- GPR25 (G protein-coupled receptor 25)
- HS3ST3B1 (heparan sulfate-glucosamine 3-sulfotransferase 3B1)
- ICOS (inducible T cell costimulator)
- IL10RA (interleukin 10 receptor subunit alpha)
- IL2RA (interleukin 2 receptor subunit alpha)
- ITGB7 (integrin subunit beta 7)
- KCNA2 (potassium voltage-gated channel subfamily A member 2)
- LRP2BP (LRP2 binding protein)
- MCF2L2 (MCF.2 cell line derived transforming sequence-like 2)
- PLCL1 (phospholipase C like 1 (inactive))
- RGS1 (regulator of G protein signaling 1)
- SIT1 (signaling threshold regulating transmembrane adaptor 1)
- SPTAN1 (spectrin alpha, non-erythrocytic 1)
- TULP4 (TUB like protein 4)

Signature 1 from HPCA (12):
- CCR4 (C-C motif chemokine receptor 4)
- CCR8 (C-C motif chemokine receptor 8)
- CTLA4 (cytotoxic T-lymphocyte associated protein 4)
- FOXP3 (forkhead box P3)
- GPR25 (G protein-coupled receptor 25)
- HS3ST3B1 (heparan sulfate-glucosamine 3-sulfotransferase 3B1)
- ICOS (inducible T cell costimulator)
- IL2RA (interleukin 2 receptor subunit alpha)
- KCNA2 (potassium voltage-gated channel subfamily A member 2)
- LAIR2 (leukocyte associated immunoglobulin like receptor 2)
- MCF2L2 (MCF.2 cell line derived transforming sequence-like 2)
- RGS1 (regulator of G protein signaling 1)

Signature 2 from HPCA (10):
- CCR4 (C-C motif chemokine receptor 4)
- CCR8 (C-C motif chemokine receptor 8)
- CTLA4 (cytotoxic T-lymphocyte associated protein 4)
- FOXP3 (forkhead box P3)
- GPR25 (G protein-coupled receptor 25)
- HS3ST3B1 (heparan sulfate-glucosamine 3-sulfotransferase 3B1)
- IL2RA (interleukin 2 receptor subunit alpha)
- KCNA2 (potassium voltage-gated channel subfamily A member 2)
- LAIR2 (leukocyte associated immunoglobulin like receptor 2)
- MCF2L2 (MCF.2 cell line derived transforming sequence-like 2)

Signature 3 from HPCA (11):
- CCR4 (C-C motif chemokine receptor 4)
- RGS1 (regulator of G protein signaling 1)
- CCR8 (C-C motif chemokine receptor 8)
- FOXP3 (forkhead box P3)
- KCNA2 (potassium voltage-gated channel subfamily A member 2)
- IL2RA (interleukin 2 receptor subunit alpha)
- MCF2L2 (MCF.2 cell line derived transforming sequence-like 2)
- HS3ST3B1 (heparan sulfate-glucosamine 3-sulfotransferase 3B1)
- CTLA4 (cytotoxic T-lymphocyte associated protein 4)
- LAIR2 (leukocyte associated immunoglobulin like receptor 2)
- GPR25 (G protein-coupled receptor 25)

Cell type: Tregs
